DisGeNET Gene-Disease Associations
Organism: Homo sapiens
Source: Harmonizome
Gene-disease associations sourced from curated repositories, GWAS catalogues, animal models and the scientific literature

## Menstrual Epilepsy
Genes: PGR

## Oesophageal Papilloma
Genes: CDKN2A, DEFB106A, DEFB106B

## Soft Tissue Sarcoma
Genes: ADAM17, FUS

## Acute Urinary Tract Infection
Genes: ANXA2, CD36, IL24

## Hypoventilation Syndrome
Genes: PHOX2B

## Congenital Unilateral Absence
Genes: CFTR, RET

## Sparsely Granulated Somatotroph Adenoma
Genes: GNAS

## Lung Lymphoepithelioma-Like Carcinoma
Genes: CD274

## Refractory Head And Neck Squamous Cell Carcinoma
Genes: CD274

## Corneal Epithelial Loss
Genes: MBD4

## Spinal Cord Hemangioblastoma
Genes: SMUG1

## Nanophthalmos
Genes: MFRP, MYRF, TMEM98

## Gamma-Glutamyltransferase Deficiency
Genes: GGT1, PLOD3, RAC1

## Cardiac Epithelioid Hemangioendothelioma
Genes: PECAM1

## Dilatation Of The Vestibular Aqueduct
Genes: PTGDS, SLC26A4

## Cystic Periventricular Leukomalacia
Genes: IL6

## Lung Acinar Adenocarcinoma
Genes: LGALS4, NKX2-1, TNKS

## Lip Carcinoma
Genes: BCL2, MSN, NGFR, PDPN, TP53

## Anomalous Vascular Distribution
Genes: FBLN7, YAP1

## Chlamydia Psittaci Infection
Genes: CHP2, IL6, SEC14L2

## Scimitar Syndrome
Genes: MYRF, TMEM258

## Hair Follicle Nevus
Genes: GJB2

## Marginal Zone Lymphoma Refractory
Genes: BTK, PIK3CD

## Dominantly Inherited Sensory Neuropathy
Genes: SLC4A7, TOP2B

## Pulmonary Artery Occlusion
Genes: EFEMP2

## Centrocytic (Mantle Cell) Lymphoma (Kiel Classification)
Genes: CCND1

## Myokymia
Successive and rapid contractions of motor units associated with chronic nerve injury. The discharges arise from the peripheral aspects of regenerating nerves, and clinically impart a nearly continuous undulation of the body surface overlying the muscle. (Human Phenotype Ontology, HP_0002411)
Genes: KCNA1

## Congenital Finger Flexion Contractures
Multiple bent (flexed) finger joints that cannot be straightened actively or passively. (Human Phenotype Ontology, HP_0005879)
Genes: CAPN3, KCNK9, PIEZO2, PRG4, TNNI2

## Congenital Cystic Eyeball
Genes: PRSS56

## Glioblastoma Multiforme, Somatic
Genes: IDH1

